Organism: Homo sapiens
Source: Enrichr library Virus-Host PPI P-HIPSTer 2020
Set type: human proteins that interact, or are predicted to interact, with a virus or viral protein
Resource: http://phipster.org/

Genes (70):
- AHCY (adenosylhomocysteinase)
- APP (amyloid beta precursor protein)
- ARHGEF4 (Rho guanine nucleotide exchange factor 4)
- ATM (ATM serine/threonine kinase)
- BAG3 (BAG cochaperone 3)
- BRCA1 (BRCA1 DNA repair associated)
- CD8A (CD8 subunit alpha)
- CHRNA10 (cholinergic receptor nicotinic alpha 10 subunit)
- CSNK2A1 (casein kinase 2 alpha 1)
- CTLA4 (cytotoxic T-lymphocyte associated protein 4)
- CTNNB1 (catenin beta 1)
- CUL1 (cullin 1)
- DDX3X (DEAD-box helicase 3 X-linked)
- DHX9 (DExH-box helicase 9)
- DIAPH1 (diaphanous related formin 1)
- ELAVL1 (ELAV like RNA binding protein 1)
- EP300 (EP300 lysine acetyltransferase)
- ESR1 (estrogen receptor 1)
- FN1 (fibronectin 1)
- GRB2 (growth factor receptor bound protein 2)
- GSK3B (glycogen synthase kinase 3 beta)
- H2AC11 (H2A clustered histone 11)
- H2AC18 (H2A clustered histone 18)
- H2AC20 (H2A clustered histone 20)
- H2AC4 (H2A clustered histone 4)
- H2AC7 (H2A clustered histone 7)
- H2AX (H2A.X variant histone)
- H2BC21 (H2B clustered histone 21)
- H4C1 (H4 clustered histone 1)
- HSP90AA1 (heat shock protein 90 alpha family class A member 1)
- HSPA4 (heat shock protein family A (Hsp70) member 4)
- HSPA5 (heat shock protein family A (Hsp70) member 5)
- HSPA8 (heat shock protein family A (Hsp70) member 8)
- IGSF9 (immunoglobulin superfamily member 9)
- ITGA4 (integrin subunit alpha 4)
- KIR3DS1 (killer cell immunoglobulin like receptor, three Ig domains and short cytoplasmic tail 1)
- LILRB2 (leukocyte immunoglobulin like receptor B2)
- NPM1 (nucleophosmin 1)
- PAICS (phosphoribosylaminoimidazole carboxylase and phosphoribosylaminoimidazolesuccinocarboxamide synthase)
- PFAS (phosphoribosylformylglycinamidine synthase)
- PHKG2 (phosphorylase kinase catalytic subunit gamma 2)
- PSMD1 (proteasome 26S subunit, non-ATPase 1)
- PXN (paxillin)
- RAD23B (RAD23 nucleotide excision repair protein B)
- RB1 (RB transcriptional corepressor 1)
- RBL1 (RB transcriptional corepressor like 1)
- RBL2 (RB transcriptional corepressor like 2)
- SFN (stratifin)
- SPTBN1 (spectrin beta, non-erythrocytic 1)
- SRC (SRC proto-oncogene, non-receptor tyrosine kinase)
- SRPK2 (SRSF protein kinase 2)
- STAT1 (signal transducer and activator of transcription 1)
- STAT3 (signal transducer and activator of transcription 3)
- SUMO2 (small ubiquitin like modifier 2)
- TARS1 (threonyl-tRNA synthetase 1)
- TERF1 (telomeric repeat binding factor 1)
- TERF2 (telomeric repeat binding factor 2)
- TP53 (tumor protein p53)
- TRGV3 (T cell receptor gamma variable 3)
- UBC (ubiquitin C)
- VARS1 (valyl-tRNA synthetase 1)
- VCAM1 (vascular cell adhesion molecule 1)
- VCP (valosin containing protein)
- VHL (von Hippel-Lindau tumor suppressor)
- YWHAB (tyrosine 3-monooxygenase/tryptophan 5-monooxygenase activation protein beta)
- YWHAE (tyrosine 3-monooxygenase/tryptophan 5-monooxygenase activation protein epsilon)
- YWHAG (tyrosine 3-monooxygenase/tryptophan 5-monooxygenase activation protein gamma)
- YWHAH (tyrosine 3-monooxygenase/tryptophan 5-monooxygenase activation protein eta)
- YWHAQ (tyrosine 3-monooxygenase/tryptophan 5-monooxygenase activation protein theta)
- YWHAZ (tyrosine 3-monooxygenase/tryptophan 5-monooxygenase activation protein zeta)

Gene set: Hepatitis C virus subtype 4v full_polyprotein 1..3005
